Disease: Colitis
Species: Homo sapiens
Database: Comparative Toxicogenomics Database
Identifier: MESH:D003092

Marker or mechanism genes (21):
- MIR150 (microRNA 150): PMID 26937033
- TIMP3 (TIMP metallopeptidase inhibitor 3): PMID 24548422
- RELA (RELA proto-oncogene, NF-kB subunit): PMID 23810507
- MPO (myeloperoxidase): PMID 23810507
- ADAM17 (ADAM metallopeptidase domain 17): PMID 24548422
- IFNG (interferon gamma): PMID 24548422
- FGF15: PMID 27580383
- IL17A (interleukin 17A): PMID 24548422
- TST (thiosulfate sulfurtransferase): PMID 19647029
- TNF (tumor necrosis factor): PMID 23810507, 24548422
- SYK (spleen associated tyrosine kinase): PMID 33782605
- NAMPT (nicotinamide phosphoribosyltransferase): PMID 23810507
- NOS2 (nitric oxide synthase 2): PMID 17449036, 8698225
- IL6 (interleukin 6): PMID 22410118, 24548422
- ALOX5 (arachidonate 5-lipoxygenase): PMID 15821759
- SIRT1 (sirtuin 1): PMID 19940103, 24548422, 24782617
- IL1B (interleukin 1 beta): PMID 23810507, 24548422
- IL10 (interleukin 10): PMID 19238344, 21807089, 22119709, 24314293
- PTGS2 (prostaglandin-endoperoxide synthase 2): PMID 11820457
- SRC (SRC proto-oncogene, non-receptor tyrosine kinase): PMID 17551092
- IGF1 (insulin like growth factor 1): PMID 24782617

Therapeutic target genes (10):
- AHR (aryl hydrocarbon receptor): PMID 27783946
- GCG (glucagon): PMID 22323126
- GHRL (ghrelin and obestatin prepropeptide): PMID 19617644
- HMOX1 (heme oxygenase 1): PMID 16365149, 21444764
- IL10 (interleukin 10): PMID 19238344, 21807089, 22119709, 24314293
- IL4 (interleukin 4): PMID 24314293
- MADCAM1 (mucosal vascular addressin cell adhesion molecule 1): PMID 16917232
- MIF (macrophage migration inhibitory factor): PMID 12105854
- SPX (spexin hormone): PMID 40320895
- TES (testin LIM domain protein): PMID 39237074
